Organism: Gallus gallus
Source: miEAA, miRBase Seed family mature

microRNAs (1):
gga-miR-7456-5p

microRNA set: CUGCAGC
